HS3ST1
Homo sapiens, miEAA, miRTarBase mature

microRNAs (118):
hsa-miR-106a-5p, hsa-miR-106b-5p, hsa-miR-122-5p, hsa-miR-1234-3p, hsa-miR-1251-3p, hsa-miR-1267, hsa-miR-1307-3p, hsa-miR-143-5p, hsa-miR-144-5p, hsa-miR-150-5p, hsa-miR-17-5p, hsa-miR-186-3p, hsa-miR-18a-3p, hsa-miR-1976, hsa-miR-20a-5p, hsa-miR-20b-5p, hsa-miR-302a-3p, hsa-miR-302b-3p, hsa-miR-302c-3p, hsa-miR-302d-3p, hsa-miR-302e, hsa-miR-30a-3p, hsa-miR-30d-3p, hsa-miR-30e-3p, hsa-miR-3135b,
hsa-miR-3182, hsa-miR-3194-3p, hsa-miR-335-3p, hsa-miR-3616-5p, hsa-miR-3652, hsa-miR-3662, hsa-miR-367-5p, hsa-miR-372-3p, hsa-miR-373-3p, hsa-miR-3925-3p, hsa-miR-4276, hsa-miR-4290, hsa-miR-4313, hsa-miR-4423-5p, hsa-miR-4430, hsa-miR-4438, hsa-miR-4539, hsa-miR-4635, hsa-miR-4638-5p, hsa-miR-4642, hsa-miR-4659a-3p, hsa-miR-4659b-3p, hsa-miR-4680-5p, hsa-miR-4691-3p, hsa-miR-4722-3p,
hsa-miR-4724-5p, hsa-miR-4731-5p, hsa-miR-4757-5p, hsa-miR-4766-5p, hsa-miR-4772-3p, hsa-miR-483-3p, hsa-miR-493-3p, hsa-miR-504-3p, hsa-miR-508-5p, hsa-miR-5089-5p, hsa-miR-512-3p, hsa-miR-5190, hsa-miR-519d-3p, hsa-miR-520a-3p, hsa-miR-520b-3p, hsa-miR-520c-3p, hsa-miR-520d-3p, hsa-miR-520e-3p, hsa-miR-520g-3p, hsa-miR-520h, hsa-miR-526b-3p, hsa-miR-548a-3p, hsa-miR-548ag, hsa-miR-548ai, hsa-miR-548ar-3p,
hsa-miR-548az-3p, hsa-miR-548ba, hsa-miR-548c-3p, hsa-miR-548e-3p, hsa-miR-548f-3p, hsa-miR-5582-3p, hsa-miR-5589-5p, hsa-miR-5691, hsa-miR-5693, hsa-miR-5698, hsa-miR-570-5p, hsa-miR-573, hsa-miR-6075, hsa-miR-6126, hsa-miR-619-5p, hsa-miR-6499-3p, hsa-miR-6501-5p, hsa-miR-6504-3p, hsa-miR-6506-5p, hsa-miR-6512-3p, hsa-miR-6720-5p, hsa-miR-6727-3p, hsa-miR-6744-3p, hsa-miR-6747-3p, hsa-miR-6778-3p,
hsa-miR-6780a-3p, hsa-miR-6801-3p, hsa-miR-6805-3p, hsa-miR-6807-5p, hsa-miR-6810-3p, hsa-miR-6845-3p, hsa-miR-6849-3p, hsa-miR-6864-5p, hsa-miR-6875-3p, hsa-miR-6878-3p, hsa-miR-6885-3p, hsa-miR-7107-5p, hsa-miR-7109-3p, hsa-miR-7151-3p, hsa-miR-744-3p, hsa-miR-766-3p, hsa-miR-93-5p, hsa-miR-941
